Organism: Mus musculus
Source: Enrichr library KOMP2 Mouse Phenotypes 2022
Set type: genes associated with a phenotype
Resource: https://www.mousephenotype.org/

Genes (10):
Cdh4, Cep43, Cers5, Hsd17b1, Jmjd6, Myo1h, Pitx3, Rap2b, Slc20a2, Syn3

Gene list: Abnormal Motor Coordination/Balance (MP:0001516)
